# GDP-L-fucose biosynthetic process

Organism: Danio rerio
Source: Gene Ontology annotations
Aspect: biological process
Evidence codes: IEA electronic annotation

The chemical reactions and pathways resulting in the formation of GDP-L-fucose, a substance composed of L-fucose in glycosidic linkage with guanosine diphosphate.

Genes annotated directly (2):
- gfus.3 (GDP-L-fucose synthase, tandem duplicate 3): involved in, IEA
- fpgt (fucose-1-phosphate guanylyltransferase): involved in, IEA

Further genes annotated to more specific terms (2):
- fcsk (fucose kinase)
- gmds (GDP-mannose 4,6-dehydratase)

Identifier: GO:0042350
Synonyms: GDP-L-fucose anabolism; GDP-L-fucose biosynthesis; GDP-L-fucose formation; GDP-L-fucose synthesis
Parent terms: is a nucleotide-sugar biosynthetic process; is a GDP-L-fucose metabolic process
Child terms with annotated genes: 'de novo' GDP-L-fucose biosynthetic process (1); GDP-L-fucose salvage (2)
